microRNA set: CTD-2135J3.3
Species: Homo sapiens
Database: miEAA, NPInter mature

microRNAs (1):
hsa-miR-335-3p
